Relations of Homo sapiens ANP32E in MSigDB transcription factor motif sets, through Pathway Commons

ANP32E has its expression controlled by EGR1; EGR2; EGR3; FOXM1; MAFG; NFE2L1; SMAD1; SRF; TFDP1.